Organism: Homo sapiens
Source: Harmonizome dataset HMDB Metabolites of Enzymes
Set type: metabolite
Association: protein-metabolite associations by manual literature curation
Measurement: association by literature curation

Genes (42):
- ABHD4 (abhydrolase domain containing 4, N-acyl phospholipase B)
- ATP10A (ATPase phospholipid transporting 10A (putative))
- ATP10B (ATPase phospholipid transporting 10B (putative))
- ATP10D (ATPase phospholipid transporting 10D (putative))
- ATP11A (ATPase phospholipid transporting 11A)
- ATP11B (ATPase phospholipid transporting 11B (putative))
- ATP11C (ATPase phospholipid transporting 11C (ATP11C blood group))
- ATP8A1 (ATPase phospholipid transporting 8A1)
- ATP8A2 (ATPase phospholipid transporting 8A2)
- ATP8B1 (ATPase phospholipid transporting 8B1)
- ATP8B2 (ATPase phospholipid transporting 8B2)
- ATP8B3 (ATPase phospholipid transporting 8B3)
- ATP8B4 (ATPase phospholipid transporting 8B4 (putative))
- ATP9A (ATPase phospholipid transporting 9A)
- CEPT1 (choline/ethanolamine phosphotransferase 1)
- NAPEPLD (N-acyl phosphatidylethanolamine phospholipase D)
- PEBP1 (phosphatidylethanolamine binding protein 1)
- PEBP4 (phosphatidylethanolamine binding protein 4)
- PEMT (phosphatidylethanolamine N-methyltransferase)
- PISD (phosphatidylserine decarboxylase)
- PLA2G10 (phospholipase A2 group X)
- PLA2G12B (phospholipase A2 group XIIB)
- PLA2G1B (phospholipase A2 group IB)
- PLA2G2D (phospholipase A2 group IID)
- PLA2G2E (phospholipase A2 group IIE)
- PLA2G2F (phospholipase A2 group IIF)
- PLA2G3 (phospholipase A2 group III)
- PLA2G4A (phospholipase A2 group IVA)
- PLA2G4B (phospholipase A2 group IVB)
- PLA2G5 (phospholipase A2 group V)
- PLA2G6 (phospholipase A2 group VI)
- PLD1 (phospholipase D1)
- PLD2 (phospholipase D2)
- PLD3 (phospholipase D family member 3)
- PLD4 (phospholipase D family member 4)
- PLSCR1 (phospholipid scramblase 1)
- PLSCR2 (phospholipid scramblase 2)
- PLSCR3 (phospholipid scramblase 3)
- PLSCR4 (phospholipid scramblase 4)
- PLSCR5 (phospholipid scramblase family member 5)
- PLTP (phospholipid transfer protein)
- SELENOI (selenoprotein I)

Gene set: PE(18:2(9Z,12Z)/22:6(4Z,7Z,10Z,13Z,16Z,19Z))
Link: http://www.hmdb.ca/metabolites/HMDB09111
